abnormal neurophysiology (part 1 of 2)
Drosophila melanogaster, FlyBase phenotype annotations (phenotypic class, or the anatomical structure affected)

Phenotype that is any abnormality in the electrophysiological properties of some class of neurons, muscles or other anatomical structure of the nervous system. Examples of these phenotypes at the neuron class level include defects in spontaneous or evoked excitatory junction potential. Examples at a more gross anatomical level include abnormal retinal electrophysiology (e.g.- measured by an electroretinogram).

Identifier: FBcv:0000434
Synonyms: neurophysiology defective
Parent terms: is a phenotype
Aspect: phenotypic class

Genes whose perturbation gives this phenotype (595):
- ort: ort<e02083> PMID:16314566; ort<5> PMID:24718285; ort<4> PMID:16314566; 4 more
- rg: rg<γ1> (third instar larval stage) PMID:26100104; rg<γ5> (third instar larval stage) PMID:26100104; rg<γ7> (adult stage) PMID:26100104; 2 more
- Or67d: Or67d<GAL4-2> PMID:24623773; Or67d<GAL4-2> PMID:17392786; Or67d<GAL4-1> PMID:17392786
- mei-P26: mei-P26<16> PMID:15937125
- Mob4: Mob4<EYΔL307> (third instar larval stage) PMID:20392941; Mob4<EYΔL3> (third instar larval stage) PMID:20392941
- bi: bi<omb-1> PMID:3084184; bi<D2> PMID:3084184; bi<D1T> PMID:3084184
- Amt: Amt<EY21789> (adult stage, recessive) PMID:25412082
- MAN1: MAN1<ΔC> PMID:20036230
- Brkd: Brkd<J29> (recessive) PMID:15051736
- Taf: Taf<1> (dominant, heat sensitive) PMID:11895143
- pyx (pyrexia): pyx<3> PMID:19666538
- sd-13: sd-13<5> (somatic clone) PMID:14504225
- nonC: nonC<MC45> PMID:20826458; nonC<rst2> PMID:20826458; nonC<32AP> PMID:20826458; 2 more
- sd-8: sd-8<7> (somatic clone) PMID:14504225; sd-8<25> (somatic clone) PMID:14504225
- Osi8: Osi8<1> (adult stage, conditional) PMID:36217142
- Sms: Sms<e00382> (adult stage, progressive) PMID:29097652
- Mhc: Mhc<S1> (dominant, heat sensitive) PMID:15051736; Mhc<5> (dominant) PMID:15051736; Mhc<S2> (recessive) PMID:15051736
- Eaat1: Eaat1<hypo> (larval stage) PMID:31318331; Eaat1<SM2> (first instar larval stage) PMID:20980602
- Fatp1: Fatp1<k10307> (adult stage, cell autonomous, somatic clone, conditional) PMID:22844251
- inc: inc<kk3> (larval stage, chemical conditional) PMID:31278365; inc<kk4> (larval stage) PMID:31278365
- sd-9: sd-9<28> (somatic clone) PMID:14504225
- ninaA: ninaA<3> PMID:16423697; ninaA<8> PMID:8316831; ninaA<delT,F> PMID:8316831; 2 more
- gfzf: gfzf<541> (adult stage, somatic clone) PMID:31101394
- Alk: Alk<1> PMID:20876658; Alk<ts> (third instar larval stage) PMID:22949158
- Fmr1: Fmr1<Δ50M> (third instar larval stage) PMID:24046358; Fmr1<Δ50M> (third instar larval stage) PMID:35394012; Fmr1<Δ50M> (third instar larval stage) PMID:31484070; 5 more
- Slob: Slob<mut-IP1> (third instar larval stage) PMID:24133277; Slob<mut-K162> PMID:21282401; Slob<mut-IP1> PMID:21282401; 1 more
- alphaCOP: αCOP<2750> (adult stage, somatic clone) PMID:37498742
- Xport-B: Xport-B<ΔB> (adult stage) PMID:26456832
- Gr39b: Gr39b<1> (adult stage) PMID:29133786
- Ca-alpha1T: Ca-α1T<del> (adult stage) PMID:22183725
- ChAT: ChAT<ts2> (heat sensitive) PMID:11222642; ChAT<ts2> (heat sensitive) PMID:18463264; ChAT<ts2> PMID:15295025
- poe: poe<1> (larval stage) PMID:8846899; poe<2> (larval stage) PMID:8846899
- rempA: rempA<1> (adult stage) PMID:19097904; rempA<k12913> (adult stage) PMID:19097904; rempA<21Ci-1> (adult stage) PMID:19097904
- Rab3: Rab3<rup> (third instar larval stage) PMID:25130366; Rab3<rup> (adult stage) PMID:33666175
- ninaB: ninaB<1> PMID:14982930
- trp: trp<9> PMID:16735439; trp<9> PMID:22099462; trp<9> PMID:16301334; 25 more
- CG15515: vul<KO> (larval stage, chemical conditional) PMID:41045928
- shi: shi<1> PMID:21106824; shi<1> PMID:15260956; shi<1> PMID:26341658; 18 more
- EMC5: EMC5<G2> (adult stage, somatic clone) PMID:31263175
- Hsf: Hsf<4> (heat sensitive) PMID:16595740
- milt: milt<EY14443> (adult stage, somatic clone) PMID:26659849; milt<AM472> (adult stage); milt<18-872> (adult stage); 2 more
- Vps26: Vps26<B> (progressive) PMID:24781186; Vps26<C> (progressive) PMID:24781186
- AP-2alpha: AP-2α<3> PMID:9118220; AP-2α<06694> PMID:9118220
- Atg18a: Atg18a<KG03090> (adult stage, somatic clone - tissue specific) PMID:32165611
- Nos: Nos<C> (third instar larval stage) PMID:29630591; Nos<Δ15> (third instar larval stage) PMID:29630591
- pdm3: pdm3<f00828> (adult stage, recessive) PMID:18614681
- OtopLa: OtopLa<lexA1> (adult stage) PMID:34911758; OtopLa<1> (adult stage) PMID:34140480
- sd-6: sd-6<15> (somatic clone) PMID:14504225; sd-6<2> (somatic clone) PMID:14504225
- Pi3K68D: Pi3K68D<AH1> (larval stage) PMID:29303480; Pi3K68D<GS21729> (larval stage) PMID:29303480
- amn: amn<28A> PMID:15201281; amn<1> PMID:15201281; amn<X8> PMID:15201281
- cindr: cindr<1> (larval stage, recessive, chemical conditional) PMID:31412248
- Nmnat: Nmnat<Δ4790-1> (somatic clone) PMID:17132048; Nmnat<Δ4790-2> (somatic clone) PMID:17132048; Nmnat<2> (somatic clone) PMID:17132048; 1 more
- Nrd1: Nrd1<K134X> (adult stage, somatic clone) PMID:28017472; Nrd1<W369X> (adult stage, somatic clone) PMID:28017472; Nrd1<Q376X> (adult stage, somatic clone) PMID:28017472; 1 more
- Prosap (prosap): Prosap<8k> (larval stage) PMID:29074576
- CaMKI: CaMKI<EY07197> (adult stage, recessive, conditional) PMID:31679932
- stnB: stnB<14> PMID:10407025; stnB<3> PMID:10407025; stnB<15> PMID:10407025; 2 more
- Gale: Gale<h> (larval stage) PMID:27466186
- Gprk2: Gprk2<06936> PMID:18499458; Gprk2<pj1> PMID:18499458; Gprk2<EY09213> PMID:18499458
- wg: wg<UAS.cHa> (larval stage) PMID:18341991; wg<l-12> (larval stage, heat sensitive) PMID:18341991
- Kat60: Kat60<17A> (third instar larval stage) PMID:24550114
- PAPLA1: PAPLA1<KO> PMID:25002678
- sei: sei<1> (heat sensitive) PMID:20212103; sei<2> (heat sensitive) PMID:12598616; sei<HP21840> (adult stage) PMID:22939627; 1 more
- pAbp: pAbp<k10109> PMID:10890448; pAbp<k10109> (larval stage) PMID:12196557; pAbp<k10109> (dominant) PMID:12417665
- anox: Acbp-Ank<GS1189> (adult stage) PMID:21917925
- Smn: Smn<73Ao> PMID:12783845; Smn<X7> (third instar larval stage) PMID:23063130; Smn<X7> (larval stage) PMID:23063131; 1 more
- Gr64a: Gr64a<1> (adult stage) PMID:17988633; Gr64a<GAL4> (adult stage) PMID:25984594
- Dg: Dg<e01554> (larval stage) PMID:18446215
- Tmc: Tmc<1> (adult stage) PMID:33657409
- beta4GalNAcTA: β4GalNAcTA<4.1> PMID:17151241
- twf: twf<110> PMID:20410372
- Dysb: Dysb<e01028> PMID:25568125; Dysb<e01028> (recessive) PMID:19965435; Dysb<e01028> (wandering third instar larval stage, conditional) PMID:28317021; 2 more
- Hk (Hyperkinetic): Hk<1> PMID:25159538; Hk<IE18> PMID:9482810; Hk<IE18> PMID:25159538; 2 more
- Ugt36E1: Ugt36E1<KG04070> (adult stage, male) PMID:32106439
- Rh5: Rh5<2> (adult stage) PMID:22939627
- inaD: inaD<T1> PMID:20404479; inaD<T2> PMID:17923089; inaD<P215> PMID:12196539; 2 more
- Ir51b: Ir51b<c00387> (adult stage) PMID:38278077; Ir51b<c00387> (adult stage) PMID:41192484
- Nlg4: Nlg4<KO10> (third instar larval stage) PMID:28912273; Nlg4<LL01874> PMID:24068821
- mAChR-A: mAChR-A<KK> (adult stage, chemical conditional) PMID:34903750
- nonA: nonA<3> PMID:12196539
- apt: apt<MY7919> (recessive); apt<MY7919> (larval stage) PMID:11438940; apt<MY7919> (embryonic stage) PMID:11438940; 1 more
- Gs2 (Glutamine synthetase 2): Gs2<m13> PMID:11753421
- S6kII: S6kII<ign-Δ58-1> PMID:26398944
- S6KL: S6KL<140> PMID:25748449
- ppk28: ppk28<Δ> PMID:20364123
- ine: ine<MI05077> (adult stage) PMID:26713872
- Octbeta2R: Octβ2R<f05679> PMID:21186359
- CG16935: Mecr<CR70041-TG4.1> (larval stage) PMID:37653044; Mecr<LL04663> (adult stage, somatic clone - tissue specific) PMID:37653044
- RyR: RyR<Q3878X> (dominant, larval stage) PMID:23254148; RyR<E4340K> (dominant, larval stage) PMID:23254148
- Rich: Rich<2> (somatic clone) PMID:21835342; Rich<1> (somatic clone) PMID:21835342
- SLO2: SLO2<CRISPR> PMID:34544836
- bas: bas<1> PMID:7643221; bas<1> PMID:2703940; bas<1> PMID:12486202
- JK1285: JK1285<JK1285> PMID:12196539
- futsch: futsch<N94> PMID:11733059
- VAChT: VAChT<Y49N> PMID:30204788; VAChT<ΔQ> (late embryonic stage) PMID:30847389; VAChT<14Q> (late embryonic stage) PMID:30847389
- mt:ATPase6: mt:ATPase6<1> (adult stage, progressive) PMID:21991365; mt:ATPase6<1> (adult stage) PMID:30868108; mt:ATPase6<1>
- SERCA: SERCA<Kum170> (larval stage) PMID:20193670; SERCA<Kum170> (heat sensitive) PMID:12867522; SERCA<Kum170> (heat sensitive) PMID:15520268
- Sol1: Sol1<bk1> (third instar larval stage) PMID:32973097; Sol1<bk2> (third instar larval stage) PMID:32973097
- Dop1R2: Dop1R2<attP> PMID:26687359
- Galphaq (G protein alpha subunit q): Gαq<1> PMID:12821651; Gαq<1> PMID:12441057; Gαq<961> PMID:22389492; 7 more
- mle: mle<nap-ts1> (recessive, heat sensitive) PMID:8613752; mle<nap-ts1> PMID:11535671; mle<nap-ts1> PMID:7643221; 2 more
- mir-210: mir-210<Δ> (adult stage) PMID:30670478
- wupA: wupA<9916> PMID:2116353; wupA<5051> PMID:2116353; wupA<13193> PMID:2116353; 1 more
- mr: mr<3> PMID:15550251
- Pgk: Pgk<nubian> (heat sensitive) PMID:15140922
- hmw: hmw<1> PMID:24554765
- P32: P32<EC1> (heat sensitive) PMID:22384382
- JK1469: JK1469<JK1469> PMID:12196539
- hypnos-3: hypnos-3<I> (adult stage, dominant) PMID:9380715
- Root: Root<66> (adult stage, recessive) PMID:26483560
- nompJ: nompJ<1> (recessive) PMID:10934246
- Fic: Fic<55> PMID:22544313
- Gr32a: Gr32a<KO> (adult stage) PMID:29133786
- scu: scu<174> (germline clone) PMID:2116353
- ari-1: ari-1<4822> (larval stage, recessive) PMID:33581113; ari-1<5777> (larval stage, recessive) PMID:33581113; ari-1<3747> (larval stage, recessive) PMID:33581113; 4 more
- hook: hook<11> PMID:11018772
- SdhA: SdhA<JQ171> (adult stage); SdhA<LA374> (adult stage)
- spartin: spartin<1> (third instar larval stage) PMID:23439121
- Snmp1: Snmp1<Z0429> PMID:24623773; Snmp1<Z0429> (adult stage) PMID:31492805
- aux: aux<R927G> (larval stage) PMID:40178224; aux<R927G> (adult stage) PMID:40178224
- gcm: gcm<N7-4> PMID:12618139
- sd-4: sd-4<1> (somatic clone) PMID:14504225; sd-4<21> (somatic clone) PMID:14504225; sd-4<11> (somatic clone) PMID:14504225
- TER94: TER94<P134L.sfGFP> (adult stage, progressive) PMID:33479240
- Rac2: Rac2<Δ> (recessive) PMID:20176938
- Csas: Csas<21> (larval stage) PMID:23884937; Csas<MB04236> (larval stage) PMID:23884937
- VGlut: VGlut1<1> PMID:16387635
- ninaC: ninaC<ΔC1> PMID:7556088; ninaC<ΔC2> PMID:7556088; ninaC<5> (recessive) PMID:8335687; 4 more
- dbo: dbo<henji-1> (third instar larval stage) PMID:27736876
- pk: pk<sple-1> (adult stage, dominant) PMID:25024231
- mir-1000 (mir-1000 stem loop): mir-1000<KO1> (larval stage) PMID:25643297
- Ir7g: Ir7g<MI06687> (adult stage) PMID:38278077; Ir7g<MI06687> (adult stage) PMID:41192484
- Oct-TyrR: Oct-TyrR<hono> PMID:12183041; Oct-TyrR<b2-6> PMID:10713442; Oct-TyrR<hono> PMID:10713442
- tup: tup<isl-1> (first instar larval stage, recessive) PMID:22920257
- Rab7: Rab7<Gal4-KO> (adult stage, progressive, somatic clone) PMID:24327558; Rab7<Gal4-KO> (adult stage, dominant) PMID:24327558; Rab7<Gal4-KO> (larval stage, somatic clone) PMID:24327558
- slo: slo<4> PMID:9372155; slo<1> PMID:1328458; slo<unspecified> PMID:1712379; 9 more
- ogre: ogre<2> PMID:12177205; ogre<2> (adult stage) PMID:12154069
- sd-10: sd-10<30> (somatic clone) PMID:14504225
- eys: eys<2649> (adult stage, heat sensitive) PMID:18297055
- Amph: Amph<26> (larval stage) PMID:11748137; Amph<26> PMID:11711432
- nSyb (neuronal Synaptobrevin): nSyb<ΔF33B> (somatic clone) PMID:12364587; nSyb<ΔF33B> PMID:12364587; nSyb<F33> (embryonic stage) PMID:9482790; 4 more
- msi: msi<DR563> (adult stage)
- RabX6: RabX6<Gal4-KO> (adult stage) PMID:33666175
- Ube3a: Ube3a<35> (third instar larval stage) PMID:27232889; Ube3a<15B> (third instar larval stage) PMID:25948754
- IKKbeta: IKKβ<CR> (third instar larval stage) PMID:30344041
- Sh: Sh<5> (adult stage) PMID:37487086; Sh<14> (first instar larval stage) PMID:22920257; Sh<BT.hs> (larval stage) PMID:2551680; 31 more
- Dab: Dab<EC1> (heat sensitive) PMID:21606364
- HisCl1 (Histamine-gated chloride channel subunit 1): HisCl1<134> PMID:18632929
- Shab: Shab<1> (recessive) PMID:11287463; Shab<2> PMID:16525044; Shab<3> PMID:16525044; 6 more
- Dhc93AB (Dynein heavy chain at 93AB): Dhc93AB<MB05444> (adult stage) PMID:22939627
- Ir7c: Ir7c<GAL4> (adult stage) PMID:38573740
- chn: chn<k04218> (adult stage, somatic clone) PMID:26659849
- stas: stas<EY04008> (larval stage) PMID:23063131
- Vmat: Vmat<SH0459> (larval stage) PMID:19033154
- Med: Med<DX164> (adult stage); Med<C246> PMID:15046722
- Pef: Pef<C295> (larval stage, chemical conditional) PMID:31278365
- Eps-15: Eps-15<EP2513>
- DCX-EMAP: DCX-EMAP<f02655> (recessive) PMID:20975667
- btv (beethoven): btv<1> (adult stage, progressive) PMID:37808471
- Klp68D: Klp68D<EY00199> PMID:21233284; Klp68D<KG03849> PMID:21233284
- Lim1: Lim1<E9> (somatic clone - tissue specific) PMID:38957438
- Gr33a: Gr33a<1>; Gr33a<1> PMID:19765987; Gr33a<GAL4> PMID:19765987; 3 more
- tau (tau): tau<KO> (adult stage) PMID:26976084
- Sgf11: Sgf11<e01308> (larval stage) PMID:31810838
- Dyb: Dyb<11> (third instar larval stage) PMID:30904609
- amx: amx<ΔCDS> (adult stage, progressive) PMID:34905536
- nompE: nompE<1> (recessive) PMID:10934246
- Orc3: Orc3<vr6.6> (larval stage, recessive) PMID:10402193; Orc3<lE344> (larval stage, recessive) PMID:10402193; Orc3<lE49> (larval stage, recessive) PMID:10402193; 1 more
- Cadps: Cadps<BD> (recessive) PMID:11516399; Cadps<BJ> (recessive) PMID:11516399
- Npc1a: Npc1a<1> (adult stage) PMID:18579730
- nompC: nompC<2> PMID:10744543; nompC<3> PMID:10744543; nompC<1> PMID:10744543; 3 more
- CG2926: CG2926<HK251> (adult stage)
- Impbeta11: Impβ11<70> (somatic clone) PMID:20392948; Impβ11<70> PMID:20392948; Impβ11<202> PMID:20392948; 7 more
- Miro: Miro<unspecified> PMID:19474168; Miro<B682> (larval stage, recessive) PMID:16055062
- Frq2: Frq2<V7> (larval stage) PMID:8101711; Frq2<V7> (larval stage) PMID:17970740; Frq2<V7> PMID:1851515; 1 more
- eag: eag<4PM> PMID:9482810; eag<4PM> PMID:1328625; eag<1> PMID:7691105; 4 more
- Vap33: Vap33<Δ448> PMID:17947296; Vap33<Δ166> PMID:17947296; Vap33<Δ31> (adult stage) PMID:24271015
- Ekar: Ekar<MB00001> PMID:25831426
- Lectin-galC1 (Galactose-specific C-type lectin): Lectin-galC1<fs> (wandering third instar larval stage) PMID:33973638; Lectin-galC1<fs> (wandering third instar larval stage, conditional) PMID:33973638
- qvr: qvr<EY04063> PMID:20010822; qvr<1> PMID:10934243; qvr<EY04063> PMID:25159538; 1 more
- ecd: ecd<1> (third instar larval stage) PMID:11152710
- Pino: Pino<smi21F> PMID:15719418
- rl: rl<1> (recessive) PMID:19144852
- stum (stumble): stum<204> (adult stage) PMID:24626929
- Cirl: Cirl<KO.attP.w-> (larval stage) PMID:28784204; Cirl<N-RFP> (larval stage) PMID:28784204; Cirl<3xCD4> (larval stage) PMID:28784204; 5 more
- aPKC: aPKC<EX48> PMID:15157419
- CG42260: CG42260<MI01104> (adult stage) PMID:31625196; CG42260<f00046> (adult stage) PMID:31625196
- Hdc: Hdc<JK910> PMID:24550312; Hdc<JK910> PMID:16314566; Hdc<P211> PMID:16314566; 1 more
- osk: osk<norka> (recessive) PMID:19543525
- Oseg2 (Outer segment 2): Oseg2<452> PMID:15137945
- shakB (shaking B): shakB<2> PMID:12177205; shakB<2> PMID:9169530; shakB<2> PMID:11535671; 2 more
- scb: scb<Vol-4> (larval stage) PMID:10995831; scb<Vol-3> (larval stage) PMID:10995831; scb<Vol-1> PMID:10995831; 1 more
- Dnai2: Dnai2<MB06262> (adult stage) PMID:22939627
- Ubc6: Ubc6<Δ1> (third instar larval stage) PMID:23685073; Ubc6<EY04634> (third instar larval stage) PMID:23685073
- Opa1: Opa1<EY09863> (adult stage, somatic clone) PMID:26659849
- Sgt: Sgt<56> (larval stage) PMID:26590345
- Fas1: Fas1<TE89Da> PMID:7472428; Fas1<+t23> PMID:7472428
- f: f<1> (recessive) PMID:19102128
- Gr93a: Gr93a<3> (adult stage) PMID:26524963
- Rop: Rop<F3> (larval stage, recessive, heat sensitive) PMID:9427747; Rop<G27> (larval stage, recessive) PMID:9427747; Rop<hs.PS> (larval stage, heat sensitive) PMID:9427747; 6 more
- DCAF12: DCAF12<B332> PMID:30670470; DCAF12<B417> PMID:30670470; DCAF12<Δ51> (larval stage) PMID:30670470
- lush: lush<1> (adult stage) PMID:31492805; lush<t.D118A> PMID:20164344; lush<1> PMID:17943085; 1 more
- Girdin (girdin): Girdin<101> (adult stage) PMID:26058848
- GluRIID: GluRIID<1> (recessive) PMID:15788777; GluRIID<2> (recessive) PMID:15788777; GluRIID<P2> PMID:20876658; 1 more
- cry: cry<02> (adult stage) PMID:27821737; cry<01> (adult stage) PMID:28489826; cry<01> (adult stage, conditional) PMID:31659046
- Idh3a: Idh3a<2> (third instar larval stage) PMID:29281828; Idh3a<3> (third instar larval stage) PMID:29281828; Idh3a<4> (third instar larval stage) PMID:29281828; 5 more
- sd-1 (sd-1): sd-1<17> (somatic clone) PMID:14504225; sd-1<14> (somatic clone) PMID:14504225; sd-1<8> (somatic clone) PMID:14504225; 2 more
- Gr98a: Gr98a<1> (adult stage) PMID:35346814
- Gr59c (Gustatory receptor 59c): Gr59c<Δ> PMID:26880560; Gr59c<1> (adult stage) PMID:29133786
- ValRS: ValRS<k14804> (adult stage, somatic clone) PMID:26659849
- ninaE: ninaE<ΔAsn20> PMID:10811808; ninaE<N86I> (recessive) PMID:9130705; ninaE<L81Q> (recessive) PMID:9130705; 16 more
- Khc: Khc<KB261> (adult stage); Khc<6> PMID:1825937; Khc<5> PMID:1825937
- Rab14: Rab14<CRISPR> (adult stage) PMID:33666175
- Nrx-1: Nrx-1<273> (third instar larval stage) PMID:23136438; Nrx-1<273> (larval stage) PMID:39025931; Nrx-1<ΔPDZ-AT> (larval stage) PMID:39025931; 2 more
- lovit: lovit<1> (adult stage) PMID:31042461
- mir-124: mir-124<12> (larval stage) PMID:22347817
- rtp: rtp<1> (recessive) PMID:20739554
- Mad: Mad<k00237> (third instar larval stage) PMID:19451277
- Ir7a (Ionotropic receptor 7a): Ir7a<1> (adult stage) PMID:30726729
- spas: spas<5.75> PMID:15562320; spas<5.75> PMID:21705760
- nej: nej<TA57> PMID:10774723; nej<Q7> PMID:10774723; nej<S342> PMID:10774723
- ninaG: ninaG<P330> PMID:15640158; ninaG<P330> PMID:31447373
- scrib: scrib<673> (larval stage) PMID:12151526
- ppk (pickpocket): ppk<Δ16> (larval stage, chemical conditional) PMID:41045928; ppk<ESB> PMID:23033486
- alc: alc<Δ12.125> PMID:18562613
- pain: pain<EP2451> (recessive) PMID:12705873; pain<GAL4> PMID:19666538
- Csp: Csp<R1> (heat sensitive) PMID:7946336; Csp<X1> (heat sensitive) PMID:7946336; Csp<R1> PMID:15745946; 9 more
- Stacl: Stacl<ΔSH3.1> (larval stage) PMID:33168737
- ttv: ttv<00681b> (pupal stage) PMID:19571145
- Ent2: Ent2<3> (recessive, third instar larval stage) PMID:20371825; Ent2<P124> (recessive, third instar larval stage) PMID:20371825
- Syx1A (Syntaxin 1A): Syx1A<3-69> (third instar larval stage) PMID:27806277; Syx1A<3-69> (third instar larval stage) PMID:26590346; Syx1A<hs.PW> (larval stage, heat sensitive) PMID:9427747; 6 more
- Dcr-1: Dcr-1<19E2> (adult stage, somatic clone) PMID:21947201; Dcr-1<18E6> (adult stage, somatic clone) PMID:21947201
- Pka-R1: Pka-R1<7I5> PMID:10818133
- sd-11: sd-11<19> (somatic clone) PMID:14504225
- Rtnl1: Rtnl1<1.W> (third instar larval stage) PMID:26906425; Rtnl1<18> (larval stage) PMID:36952540
- mir-279: mir-279<ex117> (recessive) PMID:38110249; mir-279<S096207> PMID:18309086
- Xport-A: Xport-A<1> PMID:22099462; Xport-A<1> (adult stage) PMID:26456832
- Rel (Relish): Rel<E20> (third instar larval stage) PMID:30344041
- Pldn: Pldn<Δ1> (wandering third instar larval stage) PMID:28317021
- CDase: CDase<1> PMID:18184565; CDase<slab-1> (recessive) PMID:15356190
- TrpA1: TrpA1<1> (adult stage) PMID:20797863; TrpA1<ins> (adult stage) PMID:22139422; TrpA1<ins> (adult stage) PMID:18548007
- Ir84a: Ir84a<GAL4> (recessive) PMID:21964331
- DCTN1-p150: DCTN1-p150<Gl-1> PMID:10531442; DCTN1-p150<G38S> (third instar larval stage) PMID:22542187; DCTN1-p150<Gl-1> (adult stage, dominant) PMID:19948010
- P307: P307<P307> PMID:12196539
- Cam: Cam<352> PMID:21957252
- santa-maria: santa-maria<1> (adult stage) PMID:22939627; santa-maria<1> PMID:31447373; santa-maria<1> PMID:17452532
- Scox: Scox<EY05333> (adult stage, somatic clone) PMID:26659849
- aft: aft<M32> (third instar larval stage) PMID:35260552
- atl: atl<2> (third instar larval stage) PMID:26906425
- Ih: Ih<f03355> PMID:25831426; Ih<f01485> PMID:25831426
- sgll: sgll<95> (adult stage, nutrition conditional) PMID:31261385
- dock: dock<W362> (adult stage)
- ru: ru<PLLb> (third instar larval stage) PMID:20957186
- Pdh: Pdh<1> (recessive) PMID:20045325; Pdh<1> PMID:31447373
- Ubr3: Ubr3<A> (adult stage) PMID:27331610; Ubr3<B> (adult stage) PMID:27331610
- Vps35: Vps35<MH20> (adult stage, dominant) PMID:28482024; Vps35<MH20> (adult stage, progressive, somatic clone) PMID:32286230; Vps35<MH20> PMID:24781186; 2 more
- Upf2: Upf2<25G> PMID:20826458
- cdm: cdm<DC775> (somatic clone) PMID:19403829; cdm<18> (somatic clone) PMID:14504225; cdm<FY561> (somatic clone) PMID:19403829; 4 more
- brp: brp<+t83.4> (adult stage) PMID:36469518; brp<Δ190> (third instar larval stage) PMID:23960145; brp<nude> (third instar larval stage) PMID:25130366; 3 more
- l(1)16Fc: l(1)16Fc<1> (recessive) PMID:8052239
- nwk: nwk<2> PMID:14980202; nwk<2> (third instar larval stage) PMID:26567222; nwk<1> PMID:14980202
- tadr: tadr<2> (adult stage) PMID:35229720; tadr<1> (adult stage) PMID:19074021
- shop: shop<C15> (larval stage) PMID:38416643
- tx: tx<ju-1> (adult stage) PMID:35597528
- ppk23: ppk23<Δ8.284> (adult stage) PMID:33326795
- Adar: Adar<P> PMID:11254668; Adar<5G1> (larval stage) PMID:24137011; Adar<P> (adult stage, dominant) PMID:9380715; 1 more
- Blos1: Blos1<ex2> (wandering third instar larval stage) PMID:28317021; Blos1<ex2> (third instar larval stage) PMID:20015953; Blos1<EY06269> (dominant) PMID:25568125; 2 more
- ppk29 (pickpocket 29): ppk29<f06838> (larval stage, heat sensitive) PMID:24642409
- EMC3: EMC3<G7> (adult stage, somatic clone) PMID:31263175; EMC3<G10> (adult stage, somatic clone) PMID:31263175
- Ggamma1: Gγ1<NP1535> (recessive) PMID:16121192; Gγ1<N159> (somatic clone) PMID:16121192
- par-1: par-1<k06323> PMID:17224403
- Rab26: Rab26<CRISPR> (adult stage) PMID:33666175
- Tbh: Tbh<nM18> (third instar larval stage) PMID:21186359; Tbh<nM18> (third instar larval stage) PMID:26237434; Tbh<nM18> PMID:16452672
- mir-8: mir-8<Δ2> (third instar larval stage) PMID:24718988
- Rab30: Rab30<Gal4-KO> (adult stage) PMID:33666175
- GluRIIA: GluRIIA<AD9> PMID:16014728; GluRIIA<SP16> (third instar larval stage) PMID:30344041; GluRIIA<SP16> (third instar larval stage) PMID:26687223; 20 more
- PIP82: PIP82<1bpΔ> PMID:32579558
- Dnaaf4: Dnaaf4<C247> (adult stage) PMID:22939627
- Efhc1.1: Efhc1.1<KO> (recessive, third instar larval stage) PMID:21835885
- gbb (glass bottom boat): gbb<1> PMID:18463264; gbb<1> (recessive) PMID:15295025; gbb<2> (recessive) PMID:15295025
- CG8176 (uncharacterized protein): Sgip1<KO-WS> (adult stage) PMID:39332416; Sgip1<KO-WS> (larval stage) PMID:39332416
- KaiR1D: KaiR1D<MB01010> (larval stage) PMID:28658618; KaiR1D<19> (larval stage) PMID:38569548; KaiR1D<MB01010> (third instar larval stage) PMID:32973097
- Crag (Calmodulin-binding protein related to a Rab3 GDP/GTP exchange protein): Crag<CJ101> (adult stage, progressive, somatic clone, conditional) PMID:23226104; Crag<D> (adult stage, somatic clone) PMID:23226104; Crag<A> (adult stage, somatic clone) PMID:23226104; 1 more
- P43 (P43): P43<1>
- cpx: cpx<SH1> (third instar larval stage) PMID:30204788; cpx<SH1> (third instar larval stage) PMID:29630591; cpx<SH1> (third instar larval stage) PMID:27806277; 6 more
- mth: mth<1> PMID:12367510
- eas: eas<2> (adult stage) PMID:26771829; eas<unspecified> (adult stage) PMID:15312786; eas<2> PMID:15937125; 7 more
- Syx18: Syx18<ex6> (larval stage) PMID:17267557
- tnc: tnc<82> (larval stage) PMID:29901439; tnc<EY03355> (larval stage) PMID:29901439
- NFAT (NFAT nuclear factor): NFAT<Δab> PMID:21185939
- mtg: mtg<1> (embryonic stage) PMID:22234957; mtg<1> (embryonic stage) PMID:17901219; mtg<P2> (embryonic stage) PMID:17901219; 1 more
- pwn: pwn<14S7>; pwn<14S7> PMID:12801644
- Tmhs: Tmhs<P1> (dominant) PMID:19102128
- Nlg3: Nlg3<KO127> (third instar larval stage) PMID:25228693
- stmA: stmA<1> (heat sensitive) PMID:16510714
- fru (fruitless): fru<F> (adult stage, semidominant, conditional) PMID:31679932; fru<F> (adult stage, conditional) PMID:31679932; fru<F> (adult stage) PMID:33326795
- Dys (Dystrophin): Dys<E6> (dominant) PMID:21228159; Dys<E6> PMID:18463264; Dys<Dp186.30.3> PMID:18463264; 3 more
- Msp300: Msp300<ΔKASH> (third instar larval stage) PMID:24492984
- Sec8: Sec8<KG02723> PMID:16351720; Sec8<Δ1> PMID:16351720
- eIF2α: eIF2α<G0272> (larval stage) PMID:22500638
